# RESPONSE TO VITAMIN E SUPPLEMENTATION

Organism: Homo sapiens
Source: Enrichr library GWAS Catalog 2025
Set type: genes mapped to variants associated with a trait
Resource: https://www.ebi.ac.uk/gwas

Genes (12):
APOA5 BRAF BUD13 CD4 CD44 CYP4F2 GNB3 NKAIN3 P3H3 SIK3 SLC6A1 ZPR1
